# CHARCOT-MARIE-TOOTH DISEASE

Organism: Homo sapiens
Source: Enrichr library ClinVar 2025
Set type: genes associated with a disease
Resource: https://www.ncbi.nlm.nih.gov/clinvar/

Genes (80):
AARS1, AIFM1, ARHGEF10, BICD2, BSCL2, CADM3, CNTNAP1, CTDP1, DCTN1, DHTKD1, DNAJB2, DNM2, DNMT1, DRP2, DST, DYNC1H1, EGR2, EMD, FBLN5, FBXO38, FGD4, FIG4, GARS1, GDAP1, GJB1,
HARS1, HINT1, HSPB1, IGHMBP2, INF2, ITPR3, JAG1, KARS1, KDELR2, KIF1B, LITAF, LMNA, LRSAM1, MARS1, MED25, MFN2, MMP12, MORC2, MPV17, MPZ, MTMR2, NAGLU, NDRG1, NEFL, NTRK1,
PDK3, PLD3, PLOD1, PMP2, PNKP, POLR3B, PRX, PTGES2, PXMP2, RAB7A, RETREG1, SACS, SBF1, SBF2, SCN11A, SCN9A, SDHC, SEPTIN9, SH3TC2, SLC12A6, SPTLC1, SPTLC2, SURF1, TAC4, TFG,
TRIM2, TRPV4, TTR, VCP, YARS1
